# ZNF710 (zinc finger protein 710)

Organism: Homo sapiens
Source: ChEA3 tissue library, retina
Content: genes co-expressed with the factor in samples of this tissue

Co-expressed genes (300):
ZNF646, IDH2, UBFD1, STARD3, CDAN1, MAZ, ARNT2, MAN2C1, DOK4, TBC1D14, TSC2, NT5DC2, IVD, TRAF4, BAHD1, PLXNA1, DOT1L, CD276, SREBF2, TOP3B, PLXNB1, RCCD1, FADS2, EDC4, SLX1B,
ADPGK, TAF1C, MAPKBP1, APH1A, ZFAND3, PUDP, MED24, RPL27, FAM171A2, FOXP4, QARS, CIAO2A, PDCD7, AKT2, PTPN1, EDC3, ARHGEF17, KLHL25, TRIM28, PRRC2A, FBXW8, PRMT7, RUSF1, SOX9, DELE1,
FAM171A1, RPAP1, SULT1A2, GRAMD1A, LRP5, GPAT4, INTS14, TP53I13, SPG21, RP13-608F4.5, GNG5, TBCD, SPPL2B, STRN4, DLST, TBC1D10B, MAB21L2, LSS, SMO, PSKH1, CSNK1E, STT3B, GYG2, BCR, OSTC,
WDR5, RPL15, SEC61B, SULT1A3, RAI1, GIT1, FGD1, ZNF48, SAP30BP, RPL19, MRPL45, ZDHHC1, TSPAN6, SYMPK, MEX3C, PLXNB3, SLC7A6OS, PPIB, MTSS2, SLC19A1, SEC11A, ERF, PRDM16, NPEPL1, PHTF2,
XPO6, NECTIN2, RPL23, RPLP1, DERL2, ZDHHC9, CERS2, CUL7, IL17RD, NEO1, TATDN2, DVL3, CLEC18A, COQ8B, ARAP1, MAPK7, DBI, ATP13A1, CLEC18C, GMEB2, COPB1, COL11A2, NXN, CCDC61, BAHCC1,
ADSL, AGPAT1, DHRSX, ADH5, DHCR7, MDK, DESI2, UBE2R2, FAM234A, HDAC10, ABCA2, UBE2G1, WDR24, MAN2A1, OBSL1, PRKCSH, RXRB, NIPSNAP3A, KMT2B, SUFU, EXOC7, AKT1, AMOTL1, PIGQ, FAM32A,
MMS19, FDFT1, EMILIN3, THOP1, POLG, NCKAP5L, CLDN19, LRRC75A, KATNB1, POLDIP2, FLRT3, SERF2, COMMD6, SLC5A6, BRME1, ATP11C, TTYH3, LLGL1, CMTR2, PAK4, MYRF, RMI1, ZNRF3, PHETA2, TRAF7,
NFATC4, ANKS6, CARM1, PHF23, NCOA4, TST, RTKN, IL17REL, TBC1D2B, CHST14, RPL10A, SKIC2, LIPE, TJAP1, ARMCX6, JMJD7-PLA2G4B, TMEM164, ABCD1, DUSP4, ADAMTS7P1, SSR2, SF3A2, TMEM64, NAGLU, TRPC4AP,
UNC45A, FBXL9P, TBC1D13, ARHGAP17, MAGED1, CCDC8, RPS20, WDR6, SLC25A29, SH2B1, COPG1, INTS5, SERPINF2, GULP1, MPDU1, MEST, PLEKHG6, RNF123, GSTT2B, CCDC78, CLIC3, COQ9, ABL1, NME4, GRAMD4,
YIF1A, RPL23A, SLC4A2, METTL9, AC004057.1, SLC25A39, TCP1, LIMD2, SPNS2, UBAC2, SCAMP2, SKI, TEPSIN, ADAM15, MAN2B1, WFIKKN1, PSMG2, MAGED4, ARVCF, PRSS53, ITPRID2, CHTF8, MFRP, H6PD, URAHP,
PCED1A, CTNNAL1, DAAM2, PEX6, ANAPC2, GALNT1, ELOVL5, SEC14L1, KIF26B, GOLGA2P10, C8orf88, ZMIZ2, MTHFSD, PGLS, PLXNB2, CIC, RPL29, NFE2L3P1, POMT2, SHISA5, PCBP1, ZNF618, CYBC1, SPNS3, TLCD3A,
AAR2, NHERF1, GSX2, CCDC71, SARS2, PVALEF, APEX1, DZIP1, RPS15A, NFIX, DCAF15, NCOR2, AAAS, PRDX4, RPRM, SRC, EHMT2, BIVM, NOP10, SLC2A10, CDCA7L, CTD-2583A14.11, ZNF319, PGD, RTRAF
